# Globus pallidus hypointensity on susceptibility-weighted imaging

Organism: Homo sapiens
Source: Human Phenotype Ontology gene annotations

Hypointence (dark) appearance of the globus pallidus inmagnetic resonance imaging using susceptibility weighted imaging (SWI).

Genes with this phenotype in their diseases (4):
- GTPBP2 (GTP binding protein 2): Jaberi-Elahi syndrome (OMIM:617988, 4/6)
- KMT2B (lysine methyltransferase 2B): Dystonia 28 (ORPHA:589618, very frequent)
- SLC44A1 (solute carrier family 44 member 1): neurodegeneration, childhood-onset, with ataxia, tremor, optic atrophy, and cognitive decline (OMIM:618868, 2/5)
- VPS16 (VPS16 core subunit of CORVET and HOPS complexes): dystonia 30 (OMIM:619291, 4/16)

Identifier: HP:0033049
Parent terms: is a Abnormal globus pallidus morphology
